# positive regulation of dermatome development

Organism: Canis lupus familiaris
Source: Gene Ontology annotations
Aspect: biological process
Evidence codes: IEA electronic annotation

Any process that increases the rate, frequency, or extent of the progression of the dermatome over time, from its initial formation to the mature structure. The dermatome is the portion of a somite that will form skin.

Genes annotated directly (2):
- WNT1 (Wnt family member 1): involved in, IEA
- WNT3A (Wnt family member 3A): involved in, IEA

Identifier: GO:0061184
Parent terms: is a positive regulation of embryonic development; is a regulation of dermatome development
Regulates: positively regulates dermatome development
